stimulus
Homo sapiens, Harmonizome dataset GeneRIF Biological Term Annotations

Set type: biological term
Association: gene-biological term associations from literature-supported statements describing functions of genes
Measurement: association by literature curation

Genes (119):
- ACE (angiotensin I converting enzyme)
- AGER (advanced glycosylation end-product specific receptor)
- AGTR1 (angiotensin II receptor type 1)
- AHR (aryl hydrocarbon receptor)
- AKT1 (AKT serine/threonine kinase 1)
- ALOX15 (arachidonate 15-lipoxygenase)
- APC (APC regulator of Wnt signaling pathway)
- APOE (apolipoprotein E)
- APP (amyloid beta precursor protein)
- AQP1 (aquaporin 1 (Colton blood group))
- BAX (BCL2 associated X, apoptosis regulator)
- BDKRB1 (bradykinin receptor B1)
- BDNF (brain derived neurotrophic factor)
- BMP4 (bone morphogenetic protein 4)
- C4BPB (complement component 4 binding protein beta)
- CASP8 (caspase 8)
- CD27 (CD27 molecule)
- CD40LG (CD40 ligand)
- CD44 (CD44 molecule (IN blood group))
- CDH1 (cadherin 1)
- CGA (glycoprotein hormones, alpha polypeptide)
- CGB5 (chorionic gonadotropin subunit beta 5)
- CHEK2 (checkpoint kinase 2)
- CHRM2 (cholinergic receptor muscarinic 2)
- CLU (clusterin)
- CNTF (ciliary neurotrophic factor)
- CR2 (complement C3d receptor 2)
- CRLF1 (cytokine receptor like factor 1)
- CRP (C-reactive protein)
- CSF1 (colony stimulating factor 1)
- CSRP3 (cysteine and glycine rich protein 3)
- CTNNB1 (catenin beta 1)
- CXCL6 (C-X-C motif chemokine ligand 6)
- CXCL8 (C-X-C motif chemokine ligand 8)
- DEFB4A (defensin beta 4A)
- EDN1 (endothelin 1)
- EGF (epidermal growth factor)
- EIF2AK2 (eukaryotic translation initiation factor 2 alpha kinase 2)
- EPAS1 (endothelial PAS domain protein 1)
- ESR1 (estrogen receptor 1)
- FBN1 (fibrillin 1)
- FFAR1 (free fatty acid receptor 1)
- FGFR1 (fibroblast growth factor receptor 1)
- GH1 (growth hormone 1)
- GHR (growth hormone receptor)
- HIPK2 (homeodomain interacting protein kinase 2)
- ICOSLG (inducible T cell costimulator ligand)
- IFNG (interferon gamma)
- IGF1 (insulin like growth factor 1)
- IGFBP3 (insulin like growth factor binding protein 3)
- IHH (Indian hedgehog signaling molecule)
- IL10 (interleukin 10)
- IL17A (interleukin 17A)
- IL18 (interleukin 18)
- IL1A (interleukin 1 alpha)
- IL1B (interleukin 1 beta)
- IL33 (interleukin 33)
- IL6 (interleukin 6)
- INHBA (inhibin subunit beta A)
- INPP5D (inositol polyphosphate-5-phosphatase D)
- INS (insulin)
- ITGB2 (integrin subunit beta 2)
- LGALS8 (galectin 8)
- LY75 (lymphocyte antigen 75)
- MAP2K4 (mitogen-activated protein kinase kinase 4)
- MAP2K7 (mitogen-activated protein kinase kinase 7)
- MAPK1 (mitogen-activated protein kinase 1)
- MAPK8 (mitogen-activated protein kinase 8)
- MAPK9 (mitogen-activated protein kinase 9)
- MAPT (microtubule associated protein tau)
- MEF2A (myocyte enhancer factor 2A)
- MET (MET proto-oncogene, receptor tyrosine kinase)
- MIR204 (microRNA 204)
- MMP9 (matrix metallopeptidase 9)
- MPO (myeloperoxidase)
- MTOR (mechanistic target of rapamycin kinase)
- MX1 (MX dynamin like GTPase 1)
- NAMPT (nicotinamide phosphoribosyltransferase)
- NEDD4L (NEDD4 like E3 ubiquitin protein ligase)
- NEDD9 (neural precursor cell expressed, developmentally down-regulated 9)
- NPM1 (nucleophosmin 1)
- NPPB (natriuretic peptide B)
- NRP1 (neuropilin 1)
- OAZ1 (ornithine decarboxylase antizyme 1)
- PDGFA (platelet derived growth factor subunit A)
- PF4 (platelet factor 4)
- PIK3CG (phosphatidylinositol-4,5-bisphosphate 3-kinase catalytic subunit gamma)
- PKD1 (polycystin 1, transient receptor potential channel interacting)
- PPBP (pro-platelet basic protein)
- PSEN1 (presenilin 1)
- PTH1R (parathyroid hormone 1 receptor)
- PTK2 (protein tyrosine kinase 2)
- PTK2B (protein tyrosine kinase 2 beta)
- RPS19 (ribosomal protein S19)
- S100A9 (S100 calcium binding protein A9)
- SCN5A (sodium voltage-gated channel alpha subunit 5)
- SCN9A (sodium voltage-gated channel alpha subunit 9)
- SERPINB2 (serpin family B member 2)
- SERPINB4 (serpin family B member 4)
- SLC6A3 (solute carrier family 6 member 3)
- SLURP1 (secreted LY6/PLAUR domain containing 1)
- SMAD6 (SMAD family member 6)
- SNAR-E (small NF90 (ILF3) associated RNA E)
- SOD3 (superoxide dismutase 3)
- SOST (sclerostin)
- STX4 (syntaxin 4)
- TERF2 (telomeric repeat binding factor 2)
- TFAP2A (transcription factor AP-2 alpha)
- TGFB1 (transforming growth factor beta 1)
- TLR4 (toll like receptor 4)
- TNF (tumor necrosis factor)
- TNFRSF11A (TNF receptor superfamily member 11a)
- TNIK (TRAF2 and NCK interacting kinase)
- TP53 (tumor protein p53)
- TRPC6 (transient receptor potential cation channel subfamily C member 6)
- TRPV1 (transient receptor potential cation channel subfamily V member 1)
- VEGFA (vascular endothelial growth factor A)
- WNT3A (Wnt family member 3A)
- WNT5A (Wnt family member 5A)
